Organism: Homo sapiens
Source: Harmonizome dataset TISSUES Text-mining Tissue Protein Expression Evidence Scores
Set type: tissue
Association: protein-tissue associations from automated text-mining of biomedical literature
Measurement: association by text-mining

Genes (440):
MASP1, MASP2, CRLF1, INS, CRYGD, COG2, ACE, AGPS, APOB, BSN, SP140, ALPG, ALPL, ALPP, LEP, ALB, CRP, RNASET2, ATP12A, ATP4A, BGLAP, FOXJ2, SELP, GSTM1, IBSP,
FYTTD1, GUSB, BMP2, COL6A5, DRD4, PTH, CORO1A, SNTN, METTL13, TFCP2, GSTT4, GSTT1, APOA1, MGAM, CDC42EP2, PRAMEF10, MPIG6B, PAM16, GGT1, MOCS2, IGF1, RNASEH2A, F2, WDFY2, MTHFR,
TRBC1, PIGY, DHX9, MCRIP2, HCCAT5, FBXO38, GHRL, SOD2, F7, SLC6A4, TYR, SHBG, MBD1, APOE, FN1, SPP1, TSPO, GLRXP3, ADH1B, TNFRSF4, PON1, FBF1, SAMD4B, STIL, ERAS,
BMP2K, LST1, ISM2, F3, MAPK1IP1L, ACAN, ELN, OPRK1, LAX1, GGT2P, XYLT2, ADRB3, JAG2, LRATD2, HTR2A, GALP, XRCC1, LPL, IVD, FHL1, ETV3, MS4A2, POMC, MYB, HBA2,
ALDH2, SIPA1, SYNRG, KERA, GSTA2, ASPSCR1, CYP1A1, ACP3, HBA1, PPARG, MEST, CDC42EP5, PCP2, TK2, SSBP3, GSTA3, GSTA4, FBL, GSTA1, CSN1S1, UNC50, BRCA1, DRD2, PRSS21, PLEKHO1,
MCAT, TNF, PNLIP, RPS19, CFD, TOP3A, LPA, CAT, CETP, LDLRAP1, GOLPH3, VWF, CHD1L, MT-ATP8, IL31RA, HPN, BBS2, VAT1, C2CD4B, AGGF1, CLNK, FGD1, IL6, IMPACT, COL1A1,
TRAPPC2, AARS1, NSA2, ADH1A, NCR3, GSTP1, MFF, KCNT1, WNT10A, OR4F29, NDUFS7, REXO1L1P, CNNM2, SERPINE1, LMF1, RUNX2, FBLL1, CAPN15, LIPF, TGFB3, SLC25A16, SHD, ELP1, TMEM200C, TMEM200A,
TAMALIN, PPT1, PSMD13, PPARA, DACT3, DCLK3, PADI3, IFI35, TPRG1L, TNC, ANKK1, HLA-DMA, RFXANK, GPX1, MMP9, CYP2E1, CASQ1, SULT2A1, GSR, HFM1, VEGFA, CD4, COX7A1, LAP3, DNAJC16,
LYZ, PDSS1, TCF7L2, CRH, STYK1, AGXT2, LMTK2, MTDH, BDNF, SNRPD2, PTMS, LXN, SPIC, PARP1, MATN4, MMP2, TTN, SPARC, FTO, IL1B, GABPA, GPRC5B, RETN, RPL8, ARHGAP21,
ESR1, SLC25A29, GOT1, GLYATL1, ELK3, SKP1, GSTO2, ISM1, MAGEA9, MAGEA9B, NGF, PTGS2, CLEC4D, VDR, DGKQ, SERPINB1, EDF1, STRC, STRCP1, ASRGL1, GPX5, NLRP12, GPX4, REN, NPS,
MATK, KLK3, KLHL27, NDUFA1, GFER, SEC62, TAS1R2, CLPX, FGF2, AXIN2, ATE1, GJB4, C1S, TNFRSF11B, IGSF6, PRG2, MDH2, SOX9, NADK, ACCS, MEMO1, MDH1, EED, ERCC2, FTL,
CHRM3, NDUFS4, GOT2, LGMN, FTH1, ENG, DEFA4, CPVL, GARS1, SUMO4, SAR1B, LBR, NDUFB9, MATN3, FETUB, SPTBN4, NPFFR2, ADAMTS2, EMC3, SLITRK1, CER1, ZBTB17, KRAS, DPP4, GPR15,
BMP7, ARHGEF25, OGG1, GLIS3, PEG10, LYVE1, WIPF2, RRM2, FLNA, NOVA2, CD274, ABR, TMX1, RER1, MTM1, LSS, RORA, CYP4A22, SLC6A3, NOS3, TGM1, PAPSS2, APOC2, ZAN, INSR,
ORMDL3, PLG, SIGLEC10, CALCA, LPP, MIB2, VARS1, NOTCH1, SIX2, IGHE, MMD, C12orf57, IGHA1, NCF2, HTR3B, GSTT2, MLX, PDE5A, ADH6, SERPINF2, KLK15, NUDT1, BBS9, GSTT2B, TXN,
DNTT, EGR3, RCN1, CTSC, CUL1, DEGS1, RAB6B, GLYAT, CD177, IGF2BP2, SUMF2, DERL1, UCP1, NRAS, SETX, FOS, AGXT, CRY2, SMTNL1, BNC1, LY96, PGM2, IAPP, DNAH8, EGLN1,
SIK1, TGS1, SLC3A2, DAND5, KRT3, ZDHHC23, SERPINC1, ITGB8, TCF7, SCX, MMRN1, VEGFC, TRPC4AP, PRODH, GPR148, NCF1C, ALDH18A1, LSM4, NCF1, ACTC1, FERMT3, XYLT1, PITX1, DGKA, CASP14,
NUP153, ARL6IP5, FNDC3A, TLN1, MALL, ADK, MACF1, LDB1, CDT1, PCNA, CYP4B1, ANGPT1, STK10, HDAC8, DCN, PARVA, GYG1, SPIB, HPX, APOC1, MAPK7, MYL3, CHIA, NID1, GPR17,
BIN1, SLC25A3, TCEA1, CD44, ZNF77, SATB2, PAF1, SPA17, CNOT8, HOXA2, DNAJC5, IL4I1, RNH1, GDF2, UGCG

Set: style
A filiform prolongation of a plant ovary bearing a stigma at its apex. (BRENDA Tissue and Enzyme Source Ontology, BTO_0001313)
